# TG(14:1(9Z)/22:6(4Z,7Z,10Z,13Z,16Z,19Z)/20:4(8Z,11Z,14Z,17Z))

Organism: Homo sapiens
Source: Harmonizome dataset HMDB Metabolites of Enzymes
Set type: metabolite
Association: protein-metabolite associations by manual literature curation
Measurement: association by literature curation

Genes (34):
APOA4 PNLIPRP2 MOGAT3 LIPC CPT1A CPT1B MTTP CEL MGLL APOE CES1 CPT2 LIPE APOA5 PNPLA3 APOB LIPA DGAT1 PLB1 LIPG APOC3 PNLIPRP1 P4HB MOGAT2 PNPLA4
CD36 DGAT2 LIPF LPL APOA1 SLC27A1 CETP PNLIP MOGAT1

Link: http://www.hmdb.ca/metabolites/HMDB48386
